Logopenic progressive aphasia
Homo sapiens, Enrichr library Rare Diseases GeneRIF ARCHS4 Predictions

Set type: genes associated with a disease
Resource: https://www.ncbi.nlm.nih.gov/gene/about-generif

Genes (200):
ABCA2, ABHD12, ABR, ACAP3, ACP2, ACP5, ADAM11, ADGRB2, ADGRL1, ADORA1, AGAP2, AGAP3, APLP1, APLP2, ARF3, ARHGEF10L, ARHGEF11, ARHGEF25, ARL8A, ASPNAT, ATN1, ATP13A2, ATP1A3, ATP2B2, ATP6AP1,
ATP6V0A1, ATP6V0C, ATP9A, ATRN, ATXN7L3, B3GAT1, BASP1, BRSK1, BSN, C1QA, C1QC, CA11, CACNG7, CADM3, CADM4, CALM3, CAMK2A, CD68, CD81, CDC42BPB, CELF3, CEND1, CHMP4B, CLCN7, CLIP2,
CLIP3, CLPTM1, CLSTN3, CNTNAP1, CPLX1, CPLX2, CTIF, CTSB, CTSD, CTSZ, DAB2IP, DAGLA, DCLK1, DCTN1, DIRAS1, DLG4, DNAJB2, DNAJC5, DNM1, DYNLL2, ENO2, EPB41L1, EPB41L3, FAIM2, FAM131B,
FAM168A, FAM20C, FAM219A, FBXL16, FCGRT, GAA, GABBR1, GABRD, GAS7, GDI1, GNAO1, GNB1, GPRC5B, GRIN1, GRINA, HCN2, HPCAL4, IDS, IFI30, IGSF8, ITPK1, KCNC3, KCNJ9, KCNQ2, KIAA0513,
KIAA0930, KIF1A, KIF1B, KIF3C, KIF5A, L1CAM, LAMP1, LGI3, LMTK3, LYNX1, MAP1A, MAPK8IP1, MAPK8IP2, MAPRE3, MEGF8, MINK1, MTSS2, MTURN, NACC2, NCDN, NCS1, NDFIP1, NDRG2, NDRG4, NGEF,
NISCH, NLGN2, NPTXR, NRXN2, NSG2, NUCB1, NYAP1, OLFM1, OLFM2, PACSIN1, PAFAH1B1, PDZD4, PHYHIP, PIP5K1C, PKD2L1, PLD3, PLEKHM2, PNMA8B, PPFIA3, PPP2R2C, PPP2R5B, PPP3R1, PRKAR1B, PSAP, PSD,
RAB3A, RAB6B, RALGDS, RIMS3, RP5-1187M17.10, RUSC2, SCAMP5, SCARB2, SEMA6B, SEPTIN3, SEPTIN5, SEZ6L2, SIRPA, SLC12A5, SLC15A3, SLC17A7, SLC22A17, SLC25A23, SLC8A2, SNAP25, SNAP91, SNCB, SNPH, SPTAN1, SPTBN4,
STAB1, STMN3, STX1B, STXBP1, SULT4A1, SV2A, SYN1, SYN2, SYNGR1, SYP, SYT11, TAOK2, THRA, TMEM151B, TMEM59L, TMEM63B, TOLLIP, TPPP, TREM2, TTYH3, TUBB4A, VAMP2, WBP2, YWHAG, YWHAH
